# hsa-miR-4726-5p

Organism: Homo sapiens
Source: ENCORI (starBase), predicted sites supported by Argonaute CLIP-seq

Targets (794):
DVL1, ZNF592, ARHGDIB, SLC46A1, ERLIN1, ZC3H11A, AC022400.5, IRF2BP2, LDLR, ING5, SLC66A2, PCDHAC2, TNKS2, TYW2, PTPRE, N4BP1, TTYH3, AMOTL2, AP1M2, CLTC, ATXN2L, TMEM59, POLDIP3, GLRX5, HDGF,
LSM4, INTS2, PINX1, RNASEH2C, PSRC1, CEP164, GSK3A, ASPNAT, MYO1C, NF2, NRAS, MID1, BAP1, RELA, EEIG1, ARK2N, BCL2L12, POLE3, BTF3L4, XIRP1, TRIP11, MAPK1, PRDM2, LRATD2, AC244197.3,
HP1BP3, CSDE1, PNKD, RPL13, TMEM147, TMEM41B, GALNT10, LCOR, RBL1, COL6A2, SERPINA1, PDXP, TBC1D5, H2AZ2, XRCC3, AL121758.1, TXLNA, COL4A2, STARD4, ARHGAP5, SLC35E1, SHISA5, DUSP6, LYPD3, ZNF710,
CLCN6, GUCD1, KMT2D, ZC3H12C, TMEM101, PUM1, MECP2, NFE2L1, IL2RG, TMEM184B, SPOCD1, SDC1, TBC1D16, SGPL1, MOSMO, CHTF8, NR1D1, SIPA1L3, TOP3A, HTD2, SGK1, TNRC6C, PEDS1, PCDH1, MYADM,
SYT7, CNPY3, IPPK, RPP14, SLC9A1, PHAF1, UBE2N, ZC3H18, NXF1, FADS2, DCAF15, XPO1, PBXIP1, TNS3, MANF, CHTOP, NKIRAS2, NFIA, ITPRIP, DRC4, GPSM1, EIF4G1, MBD3, AC046185.1, IER2,
BGN, PTPRF, DOLPP1, ANKRD13B, NAA60, TXNDC5, RALBP1, GLYR1, CTSA, KLHL21, KIAA1143, MYBBP1A, SLC39A13, UNK, CIB1, JUP, MAML1, PDGFB, BTBD3, SEMA4D, FAABTP, AKT2, ONECUT3, DDX5, OPA3,
NCDN, KAT8, APPBP2, WDR36, SMC1A, OBSL1, ASB1, POM121C, MAPK8IP3, RNF26, BSN, ATG9A, NOTCH1, NRBP2, ZNF704, DOCK8, TPM4, ATP5PD, ZNF512B, RBMS1, YWHAG, RHOF, FBXO41, NES, TSPAN13,
OCRL, PTAR1, GMEB2, CDC42BPB, NPR2, GGA1, SMIM12, DPF2, SCYL1, SNTB2, CSNK1A1L, PDPN, SNAPC3, AHNAK2, DLG4, ATF3, GLI4, CLTB, GPS1, ACHE, KDELR1, RSF1, RASSF5, CDK2AP2, DERPC,
CNNM4, PVR, SLC43A2, PYCR1, ABT1, CC2D1A, PSMB5, GGA3, DISC1, PTGES, SEMA4F, SRXN1, MADD, SCAMP3, KCNK7, MICAL1, IFNAR2, SACK1G, BLOC1S5-TXNDC5, PAFAH1B3, UBE3C, PNPLA3, CACUL1, LSM8, ZBTB20,
IMPDH1, MTARC1, GATAD2A, ATP6V0A1, RNF40, POLR2C, CIRBP, FRMD4A, STK35, KCNK5, MAN2C1, PIDD1, LUZP1, AC106886.5, RRP1B, CHRM1, PRMT2IP, MYL3, BAHCC1, TIMP3, TSKU, PKIA, GPR137C, SLC43A3, UBALD2,
CLCN7, CPSF2, BLCAP, AGPAT3, GATA3, SLC31A1, UBE2H, PTPRU, CEMIP, CREB3L1, AC073612.1, PDPK1, CPSF4, ZNF276, NOL6, ATXN7L3B, COLGALT1, NEK9, CLUH, MINPP1, SURF4, TFCP2, EPHB3, CYTH3, CES2,
PITPNA, METTL2B, TF, STRADA, G6PD, MRPS34, NFAT5, PAFAH1B2, TNFRSF12A, SUSD6, FRAT2, PLP1, RRAGD, ZKSCAN1, FBLN1, ERCC2, SIX5, C1orf226, AGO1, DNAJC11, LTAP1, FOXJ2, SDF4, YWHAH, MAVS,
ORC6, TRIM29, KCTD10, NAPA, CGGBP1, SPPL3, TBC1D4, SLC7A2, PLXNA3, RRM2B, KMT5B, VAPB, RCN3, CHERP, DDX19A, DGCR8, AHNAK, DMWD, RAD23A, GET4, RNF216, NFKBIA, POR, SUN1, ZNF384,
AC009690.1, TAF6, IKZF2, RAC3, PSMB2, OAF, AC068946.2, PACRGL, EFNA3, NGFR, GOLGA3, USP22, PGD, AFMID, CD83, HNRNPD, SNRNP70, PGPEP1, IKBKB, IGF2BP1, KHDC4, FAAP20, ZBED6, E2F4, ISG20L2,
ABCC3, CBR1, DUSP3, VDAC1, RHOA, HERPUD2, DPYSL5, KDM3B, ATG13, PKIG, AL358472.7, EXD3, SYNRG, C1orf198, TDG, HIBADH, HDDC3, SEPTIN11, NKX3-2, SYNPO, RNF4, ADIPOR2, IFITM1, NEDD8, NCAPH2,
SNX19, UGGT1, MAP3K1, POGZ, KMT2C, PITPNM2, TRIM59, AC136475.9, SORBS3, DAAM2, ZNF148, SPTLC2, EPN2, TRIM54, UBE2L3, GRK2, APLP2, AK4, DAGLA, LRP8, GLI3, PNRC1, NUDT8, NOTCH2, HOXA3,
BORCS6, NPRL3, NISCH, PABPC4, GPR176, CHMP4B, AL049839.2, CYB561A3, POLR1A, PEAK1, POM121, TRAF4, GAB2, F11R, PLA2G15, ZKSCAN8, EHD3, TEX261, CARD19, RHBDD2, B4GALT1, SSH1, USP32, OSBP2, SNX17,
NCOA2, MAP4K2, RHBDD1, SENP5, MEN1, ELK4, MDM4, RIPOR2, AGRN, NDST2, SEMA4G, NPLOC4, FAM168A, WNT5A, DAG1, NUCKS1, ABHD2, SMG7, SLC25A1, CCDC85C, IPO9, ZDHHC9, ELOVL1, LPIN2, PLAT,
MAPK9, PDLIM1, NUDCD3, RSKR, GTPBP1, PACS1, NAT9, SLC35B4, IST1, CERS6, DESI1, CRAMP1, AREL1, SRCAP, FANCA, ICOSLG, DUS2, FBXO46, WDR33, SLC6A6, ZNF618, MAPKBP1, KIF5A, DRG2, GPR27,
ZFYVE26, CHGA, PEDS1-UBE2V1, UBE4B, PPP3CA, UNC13B, ZBTB4, ZNF484, USP36, FAM222B, FAM3A, ADAM19, PRKAA2, TSHZ1, SYK, TMEM256, NHSL3, RPS10-NUDT3, LMBR1L, SRP68, LYRM7, SLC39A1, ZC3H12A, COMMD7, SPECC1L-ADORA2A,
BTBD19, CABLES2, RBM14, EIF5A, IDS, MAML2, ITPKB, FAM193B, MARCKSL1, ETNK2, NIBAN2, QSOX1, SLC29A4, ZNF75D, ZNF275, ARL6IP4, AL031708.1, PPM1F, TSPAN7, VKORC1L1, STAT3, ELMO2, RFC3, CREB3L2, NOP16,
SLC23A2, PLXNA1, SLC12A9, NECTIN1, AC138696.1, TCEAL8, CTDSP2, NPTX1, WBP1L, TNRC6A, TMED1, CASP7, ZNF70, OSBPL8, RTL10, SMOC1, GPR157, CSTPP1, CLOCK, TOMM40, CD276, DGKD, FTSJ3, SMYD5, PLEKHG5,
EMILIN2, PLK3, ZNF324, CENPB, AKAP13, GDI1, ABL2, MKNK2, COL18A1, TCF3, TMED8, KLHL15, PRKAA1, PMP22, MATCAP1, UHMK1, MRC2, FAM53B, ICMT, CHD8, MAPKAPK3, ABCC5, MPDU1, CHST11, MAP3K3,
ABCA2, SRC, THRB, PALM2AKAP2, MPPED1, ACVR1B, PRMT2, ITGA2, ADGRF5, GPRC5A, AL591806.2, POU2F1, RAB1B, FN1, PPIB, UBL4A, NR6A1, SNX5, SAE1, HS6ST1, CSNK1G2, SEZ6L, SAMD10, ZNF76, USP33,
DIAPH1, DIP2B, ST7, HOXB13, ALDH9A1, GPATCH2L, PPP4C, EDA, NPAS2, PDE3A, USF2, GMCL1, SYNGAP1, MEGF8, TCF7L2, NECAP1, TMEM107, UBA1, DHX37, TP53I11, NPC1, GRIN1, VPS13B, NT5DC2, TMSB4X,
IGF1R, TMEM164, ARHGEF6, MXI1, PRKAR1A, CNIH1, KLF16, DNM2, KATNB1, ZNF106, HOMER2, TRAM2, TET3, SNX9, PPFIBP1, PDE4B, ITGB3, RETREG2, EFNB1, EWSR1, BNIP2, FGFR4, ACACA, NOL4L, RAB11B,
RAD9A, TMEM201, ONECUT2, LGALS3BP, ATP1B1, CTSZ, VANGL1, YIF1A, BCL9L, RREB1, PANK3, ZNF891, YWHAZ, STK25, SLC25A19, FOXK2, NUDT3, ARHGAP1, SRRM2, KIF5B, POLA1, ANKRD46, DHX30, PHC2, R3HDM4,
SNX29, EIF1AX, SOX7, ACP2, PLD3, ETS1, COL1A1, G6PC3, MIEF1, BCR, ASAP1, CDCA5, SNAP29, HPX, PICK1, ZNF395, PARS2, KIF5C, C19orf12, ATXN1, LTN1, S1PR3, DCAKD, MAP2K7, GPATCH8,
CDH1, MLLT1, PDLIM5, PPIL2, HIGD2A, CAMKK2, TANC2, SERPING1, DVL3, ACSF3, TRIM14, SCAMP5, TAOK2, SF1, RRP15, P2RY6, ZBTB39, AC012184.2, UPF1, NEU3, SRD5A1, TMEM63B, PLOD3, TMEM214, PDPR,
FLVCR1, UBA52, TECPR1, RIMS3, SLC1A4, RAB40C, PPP1R14C, SLC7A1, H1-10, PSD3, WNK4, MYRF, TNFSF12, DYNC1H1, DBN1, PTCH1, MED22, SYNGR3, CYTH1, PLCG1, CLSTN1, PRKCD, CDC42SE1, ARIH1, RBM12B,
NDRG4, PKM, ZNF589, WDR1, MTCL2, CTSD, CAVIN3, HEXA, ILF3, PPIH, WDR5, G3BP1, CAB39, SOX6, TBC1D2B, NRP1, ZDHHC5, NDUFC2, CYB5R5, EIF4H, MEF2D, SPECC1L, RMND5A, INHBB, MICALL1,
COPS7A, NSD2, CXCL12, TMEM245, SPIN4, C11orf86, ACOX1, AMPD2, GID4, EXOC6B, AFG3L2, CD44, RCC1, ZNF740, UNC5B, CD93, FAM219A, Z83844.2, SERPINA3
